# mmu-miR-127-5p

Organism: Mus musculus
Source: DIANA-TarBase v9

Targets supported by HITS-CLIP (13):
Etaa1, Furin, Kif5b, Lonrf1, Map3k14, Pak6, Polr2a, Prrc2c, Rnf125, Safb, Ssb, Tmem101, Vcpip1
